Organism: Synechococcus elongatus PCC 7942
Source: iModulonDB, dataset elprecise300
Method: independent component analysis of an RNA expression compendium
Expression variance explained: 0.51%

Member genes:
- Synpcc7942_0900
- Synpcc7942_1421
- Synpcc7942_1422
- Synpcc7942_1423
- Synpcc7942_1424
- Synpcc7942_1426
- Synpcc7942_1427
- Synpcc7942_1447
- Synpcc7942_1476
- Synpcc7942_1673
- Synpcc7942_1674
- Synpcc7942_2529
- Synpcc7942_2549

iModulon: ccm-1 iModulon
Category: functional
